adenylate cyclase-inhibiting adrenergic receptor signaling pathway
Canis lupus familiaris, Gene Ontology annotations

An adenylate cyclase-inhibiting G protein-coupled receptor signaling pathway initiated by a ligand binding to an adrenergic receptor, and ending with the regulation of a downstream cellular process.

Identifier: GO:0071881
Synonyms: adrenergic receptor, adenylate cyclase inhibiting pathway; adrenergic receptor, adenylyl cyclase inhibiting pathway
Parent terms: is a adenylate cyclase-inhibiting G protein-coupled receptor signaling pathway; is a adrenergic receptor signaling pathway
Aspect: biological process
Evidence codes: IBA biological aspect of ancestor; IEA electronic annotation; ISS sequence or structural similarity

Genes annotated directly (4):
- ADRA2A (adrenoceptor alpha 2A): involved in, IBA; IEA
- ADRA2B (adrenoceptor alpha 2B): involved in, IBA; IEA
- ADRA2C (adrenoceptor alpha 2C): involved in, IBA
- ADRB2 (adrenoceptor beta 2): involved in, IEA; ISS
